Organism: Homo sapiens
Source: Enrichr library PFOCR Pathways 2023
Set type: genes read from a pathway figure of a published paper
Resource: https://pfocr.wikipathways.org/

Genes (9):
- ATM (ATM serine/threonine kinase)
- CREBBP (CREB binding lysine acetyltransferase)
- EP300 (EP300 lysine acetyltransferase)
- JAK2 (Janus kinase 2)
- MYC (MYC proto-oncogene, bHLH transcription factor)
- NRAS (NRAS proto-oncogene, GTPase)
- PTEN (phosphatase and tensin homolog)
- STAG2 (STAG2 cohesin complex component)
- TP53 (tumor protein p53)

Gene list: PMC5645395 F5
Study: PMC5645395
